Organism: Homo sapiens
Source: ChEA3 tissue library, ovary
Content: genes co-expressed with the factor in samples of this tissue

Co-expressed genes (300):
PRAMEF19, VPS13B, SHPRH, TRAV12-2, PGM5P2, RP11-226E21.4, RP11-124L9.2, GADL1, CALCRL, ZNF674, DCHS2, WDPCP, GSAP, ABCA9, SENP7, ZNF493, ZNF471, ATM, RBFOX1, ATAD2B, RHD, XRN1, FAM153B, RPE65, FSHR,
PRDM5, RABGAP1L, PRKN, CCDC180, ABCC8, ZNF558, TMEM232, ANKRD34C, TMEM212, MTND1P20, ODF2L, ADAM6, TRIM64EP, PDE4DIP, SZT2, STARD9, NTRK3, SCAI, METTL2B, VPS13C, RP11-44F14.1, AC008072.1, ERVW-1, THADA, OR7D2,
MAST4, MTND4P27, ATP8A1, ALG11, IL23R, MROH8, NPAP1, EFCAB13, AC022182.2, POC1B, IFT172, KANSL1L, TBC1D32, INTS6, GK5, NTMT2, CNOT6L, ARHGEF35, ZNF665, GALNT8, AGO3, CARF, RNASE11, PHEX, EFCAB6,
UGGT2, PEX1, HELB, LRIG2, PRNT, RP11-177N22.2, SLC51A, ITPR2, VWA5B1, ZNF506, CH17-472G23.4, MAGI1, OR5E1P, CFAP43, RP11-1149M3.2, OTUD4P1, IGHV1-17, PPIP5K2, DPY19L3, CREBRF, BICRAL, ZNF280D, ZNF33B, F8, HERC1,
MTND5P14, CDKL5, KIAA2012, DNAH7, TMEM213, TRPM7, CCDC144A, BLOC1S6, RNASE9, OR7E46P, SLC4A8, BPIFA4P, KLKP1, AC016712.1, THAP6, AKNAD1, NOPCHAP1, MTND5P18, OR7E94P, MAGI2, ZNF490, HMHB1, RALGAPA1, MAGEB4, ULK4,
ARHGAP26, SLFN12L, FSIP2, NEGR1, AC009541.1, AKAP11, OR1S2, MTCO1P43, RIMS2, SPG11, ABCA1, PRUNE2, STK33, SPI1, CUBNP2, PLXDC2, RP1-106C24.1, RP11-296O14.2, ZNF717, C8orf34, ATP5F1AP7, ATP5PDP2, CNKSR3, SIGLEC27P, NADSYN1,
RP11-374I15.1, GPR22, LSAMP, SPEF2, MTND5P31, RP11-359P18.6, RPL23AP62, AFG1L, ZFYVE9P1, SLC16A1P1, RP11-76H14.2, FOLH1B, ZNF197, ABCA6, PCNX2, LAMA2, TCAF2, XCL2, DNAJA1P5, RP11-638I8.1, KCNT2, AKAP9, ZNF383, RP11-402P6.5, PDLIM1P1,
RGL1, MORC4, FRG2B, FBXO15, PPP4R3B, MTND6P22, RP11-182J1.14, NBPF13P, PMS2P6, CTC-209L16.1, ZC3H6, TUBGCP6, KB-226F1.5, CTD-2012B7.1, RP1L1, RP11-478B11.2, MYOZ3, ATP8A2, RP11-857B24.3, MKRN5P, ABRA, DMD, CLN5, UNC80, RPAP2,
ANKRD26P4, SETDB2, PLXNC1, CARS1P2, SUOX, CMYA5, MTND5P17, RICTOR, CRTAM, BCLAF3, KCNH8, ATP8B4, KMT2E, OR11H1, SLC12A5, ARID4B, BRD10, PSMC1P4, KCNC2, TAPT1, RP11-154D6.2, SCN1A, ELF2, MTND6P3, CFAP54,
ZNF836, KMT2C, TOGARAM2, ART1, SPDYE16, KIAA1958, FGD5P1, POU5F1P5, INTU, RP11-333E13.2, KALRN, SRGAP3, ARAP2, SSBP2, HLA-DQA1, DOK2, HYCC2, RP11-1J11.1, FGD4, CENPC, ZDHHC17, BACE1, KCND2, ZKSCAN1, BLTP1,
NAIP, FCGR1BP, AGGF1P10, SCAPER, UBN2, ADAMTSL3, GPRASP3, CFAP44, PLA2R1, TM4SF20, RHBDD1, IPCEF1, TMT1A, DNAH14, ABCA8, RP11-745H7.1, CCDC191, NCOA1, ZBBX, GUCY1B2, BST1, GRAMD4P1, SMG1, USP33, RP11-382D8.5,
GSDMB, RAPGEF5, SLC7A14, ZNF527, MIPOL1, IGKV1D-22, SAMHD1, RP11-885L14.1, KDR, SPATA31H1, PPIAL4G, ZBTB8A, ASTN2, BTBD8, FAM153A, TAF1, IGFL4, BMPR1B, RYR2, TBC1D8B, ZC3H11D, LNX2, PRAMEF17, LRBA, HERC2P9

Transcription factor: GTF2IRD2B (GTF2I repeat domain containing 2B)
